Gene set: PMC3104248__F3
Species: Homo sapiens
Database: Harmonizome dataset PFOCR Pathway Figure Associations 2023
Description: Signaling molecules implicated in epilepsy (see the text for the detail) (Pathway Figure Optical Character Recognition, )
Study: PMC3104248
Link: https://pfocr.wikipathways.org/figures/PMC3104248__F3.html
Set type: pathway

Genes (15):
MTOR, PDCD4, RHEB, CDK2, MDM2, TSC2, FOXO1, RICTOR, BAD, BID, IRS1, PIM1, CDK1, PKD1, TSC1
